# negative regulation of zinc ion transmembrane import (GO:0071584)

Organism: Homo sapiens
Source: miEAA, GO Annotations indirect mature

microRNAs (46):
hsa-let-7b-5p, hsa-miR-106a-5p, hsa-miR-106b-5p, hsa-miR-1277-5p, hsa-miR-155-5p, hsa-miR-16-5p, hsa-miR-17-5p, hsa-miR-186-5p, hsa-miR-187-5p, hsa-miR-193b-3p, hsa-miR-20a-5p, hsa-miR-20b-5p, hsa-miR-3133, hsa-miR-3191-5p, hsa-miR-33a-5p, hsa-miR-33b-5p, hsa-miR-3611, hsa-miR-4501, hsa-miR-4506, hsa-miR-4524b-3p, hsa-miR-496, hsa-miR-497-3p, hsa-miR-511-5p, hsa-miR-519a-3p, hsa-miR-519b-3p,
hsa-miR-519c-3p, hsa-miR-519d-3p, hsa-miR-526b-3p, hsa-miR-548aa, hsa-miR-548ac, hsa-miR-548ap-3p, hsa-miR-548bb-3p, hsa-miR-548d-3p, hsa-miR-548h-3p, hsa-miR-548t-3p, hsa-miR-548z, hsa-miR-5571-5p, hsa-miR-5692a, hsa-miR-615-3p, hsa-miR-6728-3p, hsa-miR-6744-5p, hsa-miR-6776-3p, hsa-miR-6830-3p, hsa-miR-7705, hsa-miR-888-5p, hsa-miR-93-5p
